Phenotype: hyperactivity elicited by feed restriction
Species: Mus musculus
Database: Mouse Genome Informatics, Mammalian Phenotype annotations of single-gene genotypes
Description: increased activity after restriction of food
Identifier: MP:0012297
Parent terms: is a induced hyperactivity

Genes whose perturbation gives this phenotype (2):
- Alkal2 (ALK and LTK ligand 2): Alkal2<tm1Schl>/Alkal2<tm1Schl> PMID:35412887
- Ccdc7a (coiled-coil domain containing 7A): Ccdc7a<Tg(Prnp-Sirt1)10Imai>/? PMID:20668205
